patent ductus arteriosus
Mus musculus, Rat Genome Database disease ontology annotations

A congenital heart defect characterized by the persistent opening of fetal DUCTUS ARTERIOSUS that connects the PULMONARY ARTERY to the descending aorta (AORTA, DESCENDING) allowing unoxygenated blood to bypass the lung and flow to the PLACENTA. Normally, the ductus is closed shortly after birth.

Identifier: DOID:13832
Synonyms: patency of the ductus arteriosus; PATENT DUCTUS ARTERIOSUS 1; patent ductus arteriosus familial; patent ductus botalli; PDA; PDA1
Parent terms: is a congenital heart disease
Child terms with annotated genes: Fontaine progeroid syndrome (1); Char syndrome (1); Familial Thoracic Aortic Aneurysm 4 (5); Patent Ductus Arteriosus 2 (1); Patent Ductus Arteriosus 3 (1); Multisystemic Smooth Muscle Dysfunction Syndrome (1)
Evidence codes: IAGP association of genotype and phenotype; IMP mutant phenotype; ISO sequence orthology

Genes annotated directly (81):
- Abcc9 (ATP-binding cassette, sub-family C member 9): ISO from ClinVar PMID:22608503
- Acta1 (actin alpha 1, skeletal muscle): ISO from ClinVar PMID:25741868
- Acta2 (actin alpha 2, smooth muscle, aorta): ISO from ClinVar PMID:15138499
- Actb (actin, beta): ISO from ClinVar PMID:25741868
- Adgrv1 (adhesion G protein-coupled receptor V1): ISO from ClinVar PMID:25741868
- Aff4 (AF4/FMR2 family, member 4): ISO from ClinVar PMID:25730767
- Ago4 (argonaute RISC catalytic subunit 4): ISO from ClinVar PMID:25741868
- Agtr1a (angiotensin II receptor, type 1a): ISO from CTD PMID:12904590
- Amer1 (APC membrane recruitment 1): ISO from ClinVar PMID:25741868
- Arid1a (AT-rich interaction domain 1A): ISO from ClinVar PMID:25741868
- Arid1b (AT-rich interaction domain 1B): ISO from ClinVar PMID:25674384
- Arvcf (armadillo repeat gene deleted in velocardiofacial syndrome): ISO from ClinVar PMID:25741868
- Arx (aristaless related homeobox): ISO from ClinVar PMID:25741868
- Bmp2 (bone morphogenetic protein 2): ISO from ClinVar PMID:25741868
- Braf (B-Raf proto-oncogene, serine/threonine kinase): ISO from ClinVar PMID:16439621
- Cacna1f (calcium channel, voltage-dependent, alpha 1F subunit): ISO from ClinVar PMID:10900517
- Cdk10 (cyclin dependent kinase 10): ISO from ClinVar PMID:25741868
- Cdk13 (cyclin dependent kinase 13): ISO from ClinVar PMID:25741868
- Chd4 (chromodomain helicase DNA binding protein 4): ISO from ClinVar PMID:25741868
- Chd7 (chromodomain helicase DNA binding protein 7): ISO from ClinVar PMID:16763960
- Col1a2 (collagen, type I, alpha 2): ISO from ClinVar PMID:16705691
- Commd8 (COMM domain containing 8): ISO from ClinVar PMID:25741868
- Cplane1 (ciliogenesis and planar polarity effector 1): ISO from ClinVar PMID:25741868
- Ddx3x (DEAD box helicase 3, X-linked): ISO from ClinVar PMID:25741868
- Depdc5 (DEP domain containing 5): ISO from ClinVar PMID:25741868
- Dhx15 (DEAH-box helicase 15): ISO from ClinVar PMID:25741868
- Dnase1l3 (deoxyribonuclease 1-like 3): ISO from ClinVar PMID:25741868
- Dync2i1 (dynein 2 intermediate chain 1): ISO from ClinVar PMID:25741868
- Ehmt1 (euchromatic histone methyltransferase 1): ISO from ClinVar PMID:25741868
- Ep300 (E1A binding protein p300): ISO from ClinVar PMID:25741868
- Flna (filamin, alpha): ISO from ClinVar PMID:12612583
- Fryl (FRY like transcription coactivator): ISO from ClinVar PMID:25741868
- Gata6 (GATA binding protein 6): ISO from ClinVar PMID:24385578
- Hpgd (hydroxyprostaglandin dehydrogenase 15 (NAD)): ISO from ClinVar PMID:24533558
- Huwe1 (HECT, UBA and WWE domain containing 1): ISO from ClinVar PMID:25741868
- Inpp5e (inositol polyphosphate-5-phosphatase E): ISO from ClinVar PMID:15786477
- Irx4 (Iroquois homeobox 4): ISO from ClinVar PMID:25741868
- Kansl1 (KAT8 regulatory NSL complex subunit 1): ISO from ClinVar PMID:24056718
- Kmt2d (lysine (K)-specific methyltransferase 2D): ISO from ClinVar PMID:25741868
- Krt9 (keratin 9): ISO from ClinVar PMID:22262370
- Kynu (kynureninase): ISO from ClinVar PMID:25741868
- Lztr1 (leucine-zipper-like transcriptional regulator, 1): ISO from ClinVar PMID:25741868
- Magel2 (MAGE family member L2): ISO from ClinVar PMID:25741868
- Med13l (mediator complex subunit 13-like): ISO from ClinVar PMID:25741868
- Mefv (Mediterranean fever): ISO from ClinVar PMID:10090880
- Mid1 (midline 1): ISO from ClinVar PMID:25741868
- Mrtfb (myocardin related transcription factor B): ISO from ClinVar PMID:25741868
- mt-Tl1 (tRNA leucine 1, mitochondrial): ISO from ClinVar PMID:10799437
- Myh11 (myosin, heavy polypeptide 11, smooth muscle): ISO PMID:16444274; ISO PMID:27418595
- Myocd (myocardin): IAGP from MouseDO
- Myrf (myelin regulatory factor): ISO from ClinVar PMID:25741868
- Myt1l (myelin transcription factor 1-like): ISO from ClinVar PMID:25741868
- Nhs (NHS actin remodeling regulator): ISO from ClinVar PMID:14564667
- Notch2 (notch 2): ISO from ClinVar PMID:19445024
- Nppa (natriuretic peptide type A): ISO from CTD PMID:1421905
- Nsd2 (nuclear receptor binding SET domain protein 2): ISO from ClinVar PMID:23823660
- Pex2 (peroxisomal biogenesis factor 2): ISO from ClinVar PMID:10528859
- Pi4ka (phosphatidylinositol 4-kinase alpha): ISO from ClinVar PMID:25741868
- Pigq (phosphatidylinositol glycan anchor biosynthesis, class Q): ISO from ClinVar PMID:16199547
- Pkd2 (polycystin 2, transient receptor potential cation channel): ISO from ClinVar PMID:25741868
- Pqbp1 (polyglutamine binding protein 1): ISO from ClinVar PMID:25741868
- Prdm6 (PR domain containing 6): ISO from CTD
- Ptger4 (prostaglandin E receptor 4 (subtype EP4)): IMP PMID:9600059
- Ptgis (prostaglandin I2 (prostacyclin) synthase): ISO from CTD PMID:19336370 | susceptibility, ISO PMID:19336370
- Ptpn11 (protein tyrosine phosphatase, non-receptor type 11): ISO from ClinVar PMID:11704759
- Slc12a2 (solute carrier family 12, member 2): ISO from ClinVar PMID:25741868
- Slc2a10 (solute carrier family 2 (facilitated glucose transporter), member 10): ISO from ClinVar PMID:16550171
- Smc1a (structural maintenance of chromosomes 1A): ISO from ClinVar PMID:25741868
- Sox17 (SRY (sex determining region Y)-box 17): ISO PMID:33794346
- Syne1 (spectrin repeat containing, nuclear envelope 1): ISO from ClinVar PMID:25741868
- Tbcd (tubulin-specific chaperone d): ISO from ClinVar PMID:25741868
- Tfap2b (transcription factor AP-2 beta): IAGP from MouseDO; ISO from CTD PMID:10802654 | susceptibility, ISO PMID:10802654
- Tlr9 (toll-like receptor 9): ISO from ClinVar PMID:32641753
- Tnfrsf13b (tumor necrosis factor receptor superfamily, member 13b): ISO from ClinVar PMID:16007086
- Tnrc6b (trinucleotide repeat containing 6b): ISO from ClinVar PMID:25741868
- Traf1 (TNF receptor-associated factor 1): ISO from CTD PMID:19336370
- Trio (triple functional domain (PTPRF interacting)): ISO from ClinVar PMID:25741868
- Trpv4 (transient receptor potential cation channel, subfamily V, member 4): ISO from ClinVar PMID:22675077
- Tuba1a (tubulin, alpha 1A): ISO from ClinVar PMID:25741868
- Ube3b (ubiquitin protein ligase E3B): ISO from ClinVar PMID:25741868
- Xrcc4 (X-ray repair complementing 4): ISO from ClinVar PMID:25741868

Genes annotated directly: ISO from ClinVar (20):
- Ezh2 (enhancer of zeste 2 polycomb repressive complex 2 subunit)
- Zic3 (zinc finger protein of the cerebellum 3)
- Puf60 (poly-U binding splicing factor 60)
- Cyp11a1 (cytochrome P450, family 11, subfamily a, polypeptide 1)
- Snrnp200 (small nuclear ribonucleoprotein 200 (U5))
- Smarce1 (SWI/SNF related BAF chromatin remodeling complex subunit E1)
- Msto1 (misato 1, mitochondrial distribution and morphology regulator)
- Brpf1 (bromodomain and PHD finger containing, 1)
- Adnp (activity-dependent neuroprotective protein)
- Kmt2a (lysine (K)-specific methyltransferase 2A)
- Pak3 (p21 (RAC1) activated kinase 3)
- Rock2 (Rho-associated coiled-coil containing protein kinase 2)
- Nsd1 (nuclear receptor-binding SET-domain protein 1)
- Ctnnb1 (catenin beta 1)
- Tbx1 (T-box 1)
- Crebbp (CREB binding protein)
- Frem2 (Fras1 related extracellular matrix protein 2)
- Kmt5b (lysine methyltransferase 5B)
- Fgfr1 (fibroblast growth factor receptor 1)
- Myo15a (myosin XVA)

Further genes annotated to more specific terms (5):
- Nde1 (nudE neurodevelopment protein 1)
- Bmerb1 (bMERB domain containing 1)
- Cep20 (centrosomal protein 20)
- Slc25a24 (solute carrier family 25 (mitochondrial carrier, phosphate carrier), member 24)
- Tsc1 (TSC complex subunit 1)
